vitamin A metabolic process
Canis lupus familiaris, Gene Ontology annotations

The chemical reactions and pathways involving any of the vitamin A compounds, retinol, retinal (retinaldehyde) and retinoic acid, all of which are derivatives of beta-carotene.

Identifier: GO:0006776
Synonyms: vitamin A metabolism
Parent terms: is a retinoid metabolic process
Aspect: biological process
Evidence codes: IEA electronic annotation

Genes annotated directly (2):
- LRAT (lecithin retinol acyltransferase): involved in, IEA
- RBP1 (retinol binding protein 1): involved in, IEA
